NCI-H2073
Homo sapiens, Harmonizome dataset Klijn et al., Nat. Biotechnol., 2015 Cell Line Gene Expression Profiles

disease: adenocarcinoma; non-small cell lung cancer (Cell Line Ontology, CLO_0008045)

Set type: cell line
Association: gene-cell line associations by differential expression of gene across cell lines
Measurement: gene expression by RNA-seq

High expression (751):
CARD14, MIRLET7BHG, KLF10, TICAM1, KICS2, CSRNP1, SLC12A7, EPPK1, PLAUR, NR4A1, NAB2, PPP1R26-AS1, SPIDR, ARFGAP3, POLM, DHRS4, AGO2, NR4A2, DNAH3, VPS35L, LOC100652758, LRP11, AHSA1, MTCL1, RPS6KA5,
R3HDM2, YWHAH-AS1, SLC35B1, TBC1D8, URB1-DT, ADSS1, UBR4, ZCCHC2, IRF2BPL, NUP50-DT, FRMD8, ISG15, ARHGAP26, CTBP2, LPP-AS2, NAA10, CEP170B, DNM1, ITPRIP, DTX3, B4GALT1, MAN1B1-DT, PLEC, RAET1E-AS1, CDHR2,
HSPG2, AGTRAP, WDR25, MAFK, ADGRE5, LOC100268168, TTLL12, LINC-PINT, NFKBIA, TMEM187, FUT8-AS1, PER1, NPAS2, DENND3, ONECUT2, LDLRAD2, LOC100289580, HSPA1L, TM9SF1, LOC100128653, AGAP2-AS1, RAET1G, SPRYD3, H6PD, SLC25A45,
TMED4, PDLIM5, LRP8, ZP3, WFDC21P, PPP6R2, NCSTN, MDP1, INO80E, GLG1, LMTK1, URB1, PLXNB2, BCL7B, SHARPIN, COG7, LOC100506476, GPAA1, POLR2J4, TMCO4, EMC1, EGFR, DIAPH1, ZMYND12, COQ7,
SOWAHC, MAN1B1, GPR153, ITPR1, KLF4, TRAPPC9, PTK2, CLCF1, TBK1, DUSP4, KCTD13, SUMF2, ARRDC2, GGCX, TMBIM4, DENND1A, MNT, LOC100507634, SMAD7, VWA7, MUC12, CHRAC1, MIDN, CPEB2, CASP9,
SMC1B, CCDC9, PEX10, DDX60, TPPP, THTPA, PLEKHN1, LOC100507564, BRD1, SDHA, H2AC20, CLOCK, SRF, BEGAIN, C17orf107, RHPN2, GPATCH2L, SELENOW, RPH3AL, POMZP3, PIEZO1, MAPK12, FAAP20, PLK3, ARHGEF16,
CSNK1E, SLC25A25, OS9, GNAI1, RASD1, AGAP2, RXYLT1, JOSD1, FAM131A, TMEM120B, RIMKLB, BAIAP2L2, RBM23, SDF4, SPATA32, MRAP, PAGR1, CNPY2, QNG1, RHOF, BMERB1, AP4S1, FN3KRP, INF2, PTGS1,
BCR, LOC286190, AGRN, EEIG2, TINF2, P4HTM, PRKAB1, ETV3, SIK2, CTNNA1, AQP1, PIP4P1, DVL1, HCFC1, GALNT4, AQP3, TMED1, NAPRT, FOSB, B3GALT6, LMF2, PCDHB13, ANGEL1, SLC9D1, LMAN2L,
IER3, ACHE, SPOCK2, NR3C1, NMB, MLXIPL, LINC01816, CELA2B, PIM3, CNOT2, GADD45A, POC1B-GALNT4, AVIL, ADCK1, NFE2L2, TEP1, GNS, SPTAN1, RSPH3, FOXK1, COPA, POTEF, SERTAD1, TRIP6, PLEKHG2,
GRAMD1B, SYT12, LDLR, PEX39, LOC648987, FAT1, INVS, IFT43, MAP3K14-AS1, MUC3A, LACTB2, RCN3, PDXK, LOC100129033, SLC38A10, ENO3, MCF2L, ST7-AS1, APOL1, PLOD1, DHRS4-AS1, RAB31, PIP4K2C, PLEKHG4B, FOSL2,
CHMP4A, CHIC2, LLPH, LEMD3, MYO15B, PMAIP1, STAMBPL1, ALDH3B1, YTHDF3, ZFP36, RPS6KL1, WHRN, CPS1, HSPA1A, TBL2, P4HA2, COPG1, HCN2, CPM, YIF1B, DGAT1, NOSTRIN, TNS4, EXOC1, H2BC13,
IL11, SLC5A2, LOC100288846, PERM1, TSPO, MAPK1IP1L, RND1, INTS11, MINDY4, REL, ATXN2L, SIL1, TMED8, NEB, BHLHE40, JUN, BSG, AKR7A2, HIRIP3, BCL3, IMMP2L, SLC39A4, BTBD6, SIK1, H2AZ2,
FOXN3-AS1, TM4SF1, CACNB2, PTPRS, H2BC6, CYP1B1, UBQLN1, CD55, ATXN7, SH2D3A, ITPKC, ATP9B, TNRC18, UGGT2, CCDC127, TPI1P2, SEZ6L2, PPP1R35, AGFG2, LOC100288798, PTPN3, NCOA7, ZC3HAV1, ZBTB32, BABAM2-AS1,
HSP90AB3P, CHKB-DT, CRELD2, TMEM260, TOX4, TBCD, GPT, RER1, RUFY1, LOC100133091, OASL, SBF1, MYO1E, PITPNC1, SLC35E3, LINC03040, LOC100289511, RUSF1, PAK4, METTL1, LRP10, SMAD2, LOC100652999, KLF11, RAB21,
ABTB1, MAFF, TUFT1, CLGN, CD68, PLPPR3, BCL2L2, MYADM, ERG28, TRIM4, INMT-MINDY4, SACK1H, DLX4, ADHFE1, TMEM165, TCF20, SLC45A4, GUSB, LTBP3, AP2M1, DUSP1, LOC100128077, SGF29, PDLIM7, C19orf33,
DNMBP, SPIRE2, DYNLT4, TNFSF13, A4GALT, GJC2, ITPRIPL2, BPNT2, DENND1C, LOC283335, CAND1, POLR1F, CDC42BPB, PACSIN2, NR4A3, IDNK, OSGIN2, GTF2IRD1, IFIT2, RHBDD2, NOP9, MYO7A, CCNK, JUNB, GDE1,
SMG1, PDZD8, IQGAP3, ULBP3, ATXN7L1, KHNYN, MOAP1, L3HYPDH, NT5E, B3GNT9, ZNF687, SUPT5H, UFSP1, DOC2A, PNMA1, TNFRSF10B, UBE2D4, MROH6, MIB2, PTPRN, NRDE2, CCM2, RARRES1, TNFRSF10A, NAXD,
LOC646999, PAPLN, MISP, TTLL5, MAGIX, SRD5A3, SYNE1, DNAJC30, RASA4, CHRNE, LRP5L, ADAM32, ZFP41, PRKDC, MCL1, SHB, CYB5R3, RASA4B, HSPB6, PHETA2, C11orf24, POU5F1, ITGA1, BICDL3P, PTS,
ECE1, SPRED2, DAP, NCAPH2, UBFD1, MED29, CLSTN3, CLIP2, BIK, SGMS2, PTP4A3, FUT8, CRAT, BUD23, PDCD6, ZFTRAF1, SDC4, RDH11, IGFBP3, LTBP4, PMS2P1, FBXO21, ZC3H12C, CDR2, STING1,
CYP4V2, LRP5, PDE8A, LOC100506860, IPPK, CBX7, CDIPT, LIMK1, HYOU1, TOM1, PYCR3, ENTPD5, PARD6G-AS1, PSEN1, CEMIP2, USF2, TNFAIP1, GEM, AVPI1, SEL1L3, PNPLA3, CYP1A1, KNDC1, EPB41L2, TNFRSF18,
MEF2D, SLC16A5, TANK, SMURF1, NEK6, GAA, TMEM245, CARS2, TFPI, PRKCZ, TRIM54, ADNP2, TNFSF12-TNFSF13, POLRMT, RASSF7, DGKD, CHMP2B, CHST3, ZC3H3, LMNA, GSTZ1, GOLGA2, CDK20, TCF7L2, BCYRN1,
YIPF3, MIA2, FSCN2, SAMD11, CYSRT1, LOC100130547, ZNF598, FBXO34, TNXB, ZNF839, USP36, MPL, LANCL2, PGAM2, ACOT11, TPRA1, LOC654342, PEG10, CIART, ATAD3A, ATF7, EPHA2, LOC728613, CTSL, MAN2B2,
TBC1D10B, DCBLD2, GMPR2, CYP2S1, DUSP8, ASPHD1, CRIP1, RPRD2, CIDEB, C1orf122, COA1, PPP1R3F, MTMR11, PPARD, NCOA2, SIRAL2, NFKBIZ, GABPB2, ANKS6, VTN, ULBP2, RAP1GAP, FUCA2, TAPBPL, SLC9A3-OT1,
PCYOX1L, BCL2L1, RC3H1, HLCS, ZNF219, SACK1E, RAP1GAP2, MBP, IGF2R, RABGEF1, LMTK3, TTC38, LOC100506486, NTAQ1, LOC100506354, BRF1, ENDOV, MYO1G, PPP3CA-DT, CABYR, FGGY, SAV1, TMEM53, NHERF1, IFT122,
MUC3B, LGMN, PLOD3, DCUN1D3, ARL6IP1, PMVK, SLC52A2, PEPD, CRTC2, NFATC2IP, RIPK1, AHCYL2, ARSA, ADPRHL1, LAMTOR2, BEND7, CELSR1, LOC283588, TRRAP, RASSF3, HTATSF1P2, UBAP2L, FBXO2, PUSL1, SLC27A3,
GPX3, LOC100132240, FOXO1, GDAP1, PRR34-AS1, OPA3, MIDEAS, HSPA1B, LOC283887, CCNP, DHRS4L2, HBEGF, TCF25, NFKBID, IRF2BP1, CCN2, CMIP, NEDD8-MDP1, GPR107, ACOT2, MEPCE, TRABD, JRK, RTL6, YEATS4,
RNF19A, H2AC17, SWI5, GRB10, TMC6, HYAL1, MYORG, DRP2, CUX1, GOLGA5, TNFAIP3, MTMR12, SPR, C1RL, TMEM184A, RAB3IP, CRIP2, CAD, EEF1A2, CYTH2, RUSC1, SOD2, CEP72, TCF7, SYBU,
IQCN, SSU72, P3H3, DCTN2, SSC4D, TMEM140, TPM3, LOC148413, ETFB, MSLN, RYR1, GTF3C1, ABHD11, TTC5, PBXIP1, MVP, FBXL18, SPTLC1, FBXW4P1, ZBTB21, XPOT, CES3, NUDT14, KDM6B, SLC66A1,
SRSF5, AHNAK2, SEMA3B, CPSF1, POM121C, TAGLN2, FBXO6, WBP2, BAZ2A, HIPK1, RELB, CAMSAP1, ZDHHC12, ABCA7, GPAT2, POMT1, HSD3B7, MARCHF6, ARHGAP5-AS1, AREL1, CTSZ, MRPL15, PON2, SEC61G, SPTBN1,
DENND5B, EFNA1, PECR, ACTN4, ID2-AS1, ACSL5, TCEA2, EHBP1L1, RIN1, ADGRG6, WASL, NOL3, PURB, LOC100652972, CASTOR3P, TNFRSF10C, SLC18A2, EIF3C, HSP90AB1, GOLIM4, HKDC1, KIF22, DDOST, TIPARP, STX1A,
TAOK2

Low expression (819):
KMT2C, C12orf60, THAP6, FERRY3, MRPL51, TMEM81, HARBI1, ANKRD49, NUFIP1, OCRL, CLP1, ABCB7, ZNF449, SNORD21, HELQ, ZNF551, TMEM126A, SDAD1, MRPL1, MTRF1, SDHAF2, ZNF202, MOSPD2, TSSK2, FAM76B,
ZBTB49, NUP54, MEN1, ENOPH1, LINC01530, THAP1, CDK8, NDUFV3, HINFP, SNORA53, FAAP24, HAUS3, ANKS1B, ARIH1, TMEM138, ZNF547, COX18, NDUFS3, PAQR3, OTUB1, PAXIP1-AS2, PTGDR2, SNORD102, BORCS5, TTC9C,
TRNT1, SNORD18A, GCSH, CWC15, MTCH2, TRMT10A, LOC730257, DQX1, SETDB2, MTHFD2L, ZNF674, GIN1, DEPDC4, PUS3, PELI1, SNORD14C, MTMR6, PARP16, SIRAL1, RNPC3, DPH5, RCBTB2, SNORD14B, KPNA3, SAC3D1,
SNORA8, MED13, SLBP, TSLIG2, GTF2F2, USPL1, ACD, DLG1, LRRC46, PIAS1, SUCLA2, CCDC121, FARP2, POLK, MIPEP, ZNF200, NDUFA9, AMBRA1, RAD51AP1, FAM204A, PARP11, MIR943, DDB1, MED19, DDX47,
MYBPC3, TAF5, LOC642441, MRPS18C, PLCD4, COPS8, IVNS1ABP, EXOSC8, LYST, CELF1, TUBE1, ZNF264, ZNF500, MTA2, EEF1G, USP15, ACRV1, FASTKD1, POLN, TUBD1, RPAP3, ZNF154, KBTBD4, TIMM10, ZBTB33,
DCK, LRRC27, TAF1A, LMBR1L, THYN1, MEIG1, NAALADL1, AAGAB, MAPKAPK5-AS1, LURAP1L, NAA16, G3BP2, MED18, HAUS7, PPP2R5A, ROCK1P1, BFAR, RBM44, DCAF17, SNORA75, MLANA, TMEM128, RPL21, CEP162, ZCCHC4,
MRPL16, FPGT, ADCY10P1, ZNF17, COPS4, ZNF304, ZNF408, NUP160, AFG1L, MIOS, N4BP2L2, BLOC1S5, THAP9-AS1, TUT1, SCARNA10, DDB2, SNORD27, DDIAS, PTCD2, TMX2, KLRA1P, SARNP, PEX16, SNORD16, RCHY1,
NEDD1, LINS1, AHCTF1, SIRPB2, ZCCHC9, ZRSR2, CDADC1, CSTPP1, SNORD35A, EYA3, ARL17A, WBP11, MSANTD2, FPGT-TNNI3K, CASTOR1, VAMP4, LRRC39, POLR1D, FSAF1, SNORD69, CD99P1, STX18, IVD, MICU2, WDR47,
RPS28, STX8, GLRX2, THAP9, ANKRD17, COP1, KATNBL1P6, ZNF184, SESN1, STRAP, MIPEPP3, FSIP1, SUPT20H, RPS26, PPP1R14B, PPP1R7, SPRTN, ZGLP1, DCUN1D4, MIR4271, ZNF670, RGL2, KDM1B, TTI1, INTS6,
MT-TI, RFESD, LIN9, SCARNA22, BTBD18, IFT88, ARMH3, SNORA41, SLC38A5, BBS12, DYNC1I2, SNORA26, PLCXD1, EI24, SNORD28, MIR4742, SNORD50A, CEP57L1, CTR9, LYRM4, EML3, METTL18, C1orf162, TIPRL, HNRNPH3,
PRH1, SELENOH, MRE11, KCNAB3, ZC3H10, H3-3A, SCYL3, RTN4IP1, MCTS1, PTPN11, CNEP1R1, SC5D, PSMD1, ANKRD42, MRPL49, EOLA1, NSMCE4A, NDUFAF5, RBM7, ILKAP, CCSAP, CPSF7, POMP, ZKSCAN4, NOPCHAP1,
SUGT1, ASB8, NSG1, SNORD35B, HCFC2, CCNC, LRRN4CL, LOC728323, ANGEL2, ZNF324B, ZSCAN20, GID4, PATL1, ZNF230, C2orf42, CAB39L, ZNF732, LOC100294341, GPR137, SNORD36C, FKBPL, CREBL2, LOC100129361, FANCB, FAU,
TRIM62, MT-TQ, ZNF235, MPIG6B, KRABD4, DUSP28, ATAD1, FCER1G, MAGOHB, BMP2K, METTL5, ZW10, FIRRM, SCYL2, PAXBP1-AS1, UBE2F, AMY2B, EEF1AKMT1, USP28, TEFM, ORMDL1, CCDC15, SNORD6, CCDC30, KCNRG,
TRMT112, RFXAP, PEX11A, PRR4, CCDC13, FNBP4, ZKSCAN3, PRPF40A, PAFAH1B2, MIR4315-1, LOC728743, MINDY1, URB2, PIGA, SNORD32A, SNORD14E, NDUFAF1, ABCA11P, SNORA24, LZIC, UBE4A, ZNF286A, MTIF3, TTLL13, SNORA71A,
DLG2, FYRD1, CCNI, SLC4A7, RAB29, NDRG3, CRYZL1, NHLRC3, PSMA4, SNORD89, COL2A1, METAP1D, THSD1P1, IPO8, PDCD7, RSRC2, MRPL39, COA6, CHRNB1, SNORD5, MAK, ZMYM5, SSB, CPLANE2, C1QTNF9B,
CCDC73, HAUS8, TM2D3, PASK, TRPT1, HNRNPD, PAN3, USO1, VARS2, PSMD14, TBCCD1, CDK5R1, SNORD18C, RPUSD4, MTERF4, C10orf88, ABRAXAS1, SNORD30, TMEM183BP, SKIC2, UBE2F-SCLY, TIMM17A, ASIC3, TAMM41, CWC27,
CPEB3, MED4, MRPS31, TTC23L, SNORD36B, DRG2, NDUFA10, SMARCA1, ZNF684, CTRL, METTL15, H4C16, SNORD67, ELP2, FAM78A, SNORD25, DNAJC24, DUSP18, PHF21A, MIR3654, KLB, SNORD12C, CAPN10, CNOT6L, CACNA1A,
ZNF143, TMEM218, SEPTIN6, VPS36, PSMC3, DRC3, ZNF26, PPP2R3B, ATP5MG, SNORA64, RRN3, SNORD26, PLCB4, SNORD88B, TRAPPC2, CENPK, UPB1, RUMY1, SNORD73A, SNORA18, SNORD33, MIR4750, DLG1-AS1, NAP1L1, NUP58,
AKAP17A, CNTF, MMADHC, SETD4, FUNDC2, ZC3H15, DTWD1, ZDHHC5, DERA, COPS9, CEP290, EIF2D, ITGB1BP2, NXT2, TRIM23, PRPF19, CCDC43, JRKL, POLG, SNORA65, RBM4B, EIF3M, TRMT13, KATNBL1, WDFY2,
PAXIP1, SNORD29, SNORA13, SNORA27, TMLHE, GNAI3, PCOTH, RAMAC, TMEM117, ZC3H13, CUL4B, ACBD6, TAF1L, SKP2, ERGIC2, MFAP1, SSRP1, SLC25A30, RNF4, SKA3, SNORA40, RFC3, VAMP1, SAMTOR, HNRNPA1L2,
ZNF721, PMCH, SLC16A4, TBR1, ZNF624, FBXW9, TIGD1, DISP1, PHOX2A, ARFGAP2, TMEM258, SESN2, ZNF473, LETM1, ETFA, LOC390806, D2HGDH, TDG, MORF4L1, MBNL3, NELFA, RAB30, NSD2, SUZ12P1, GPALPP1,
LRRC8D, CSKMT, MIR611, NOC3L, SNORD22, ZMYM6, NPIPA2, IRAK4, TSC22D1-AS1, UFM1, C3orf62, NAALAD2, ENOX2, SNORD68, ZNF490, LOC732360, ASPHD2, CCZ1, RPL23AP7, ZFTA, DGKZ, ZNF174, RBM17, BAD, JMJD7,
KBTBD6, SBNO1, ADSS2, TAF7, NKRF, RBM34, SNORD45B, SWT1, EEF1E1-BLOC1S5, EEA1, SNORD14A, LOC646021, RBM39, BEST1, RFX3, HEATR1, SNHG1, DNAJC28, RNF214, GTF2H1, SNORA3B, VCF2, MEAF6, GPR19, THAP4,
CSNK1G1, ZNF436, MIR106B, LIPT1, AMOT, DET1, MTRES1, IFT54, SLC19A2, NUDT4, LOC389906, NKAP, APAF1, PAN3-AS1, VPS13C, C20orf96, CTU1, AGPAT5, SMYD4, CENPH, LPAR6, BRCC3, ASB16-AS1, SNORD110, EFCAB5,
TBCE, CLHC1, LOC339666, YWHAB, PEX12, YBX3P1, B3GAT2, ZNF548, AKTIP, DIMT1, CCDC88B, DCAF4L1, ADD1, ACAD8, CSRNP2, GSPT1, VPS26B, C11orf16, LYAR, TSSK6, ZBTB3, CHML, CPAP, RPF1, SNORD31,
HNRNPDL, TTC21A, CCR10, ZNF561, ZPR1, MMP19, IREB2, NUDT21, ZNF132, PTPMT1, ZNF84, TAOK3, SNORD20, WASHC4, CKAP5, RCBTB1, REXO2, SNORD59B, SNORD15B, TTC41P, ZNF586, TMEM86B, FAM167B, SNORA69, MT-TM,
TRIM13, ABCB10, SOS1-IT1, SNORD14D, MIR3658, SS18L2, LOC100289097, ARMC2, KCNAB1, TMEM126B, NOP14, PRKD3, ZNF233, SLC25A14, MAP3K7, KBTBD7, GNA13, BANP, YY2, ARSK, HP11026, AIDA, AOC2, C2orf76, TNIP2,
GOLGA7, THUMPD2, PIBF1, PHF6, GRSF1, LIAS, SNORA62, MAML2, PDHX, LYRM7, RASAL2-AS1, ATG4B, SERPINF1, ZNF213, DNASE1, CNST, BCDIN3D, SRFBP1, ADM5, CORT, SNORA51, RBBP5, TAF1D, CCNT2-AS1, MECOM,
SNORD38B, CDYL, PHF23, PRH1-PRR4, SSBP1, ESRRA, EIF2S2, COQ3, GDPD3, MACIR, GORAB, CDCA5, RNF113A, LNX2, SSBP2, FREY1, JMJD7-PLA2G4B, SMPD3, SNX15, PCGF3, NAPSA, CCDC59, RSPH4A, LOC728975, SNORD50B,
ORC4, ZNF322, AUTS2, STK11, RBM45, LUC7L2, SNORA73A, SNORA73B, DPH3, DNAAF1, SASS6, LOC100287015, WBP4, TAS2R14, MORN3, BCCIP, RABL2A, MNS1, SNORD17, FH, METTL25, TRPM7, LY6G5B, SNORA6, NIFK,
ARL6, SNORD19, GCOM1, AGAP6, ACMSD, MRM1, SNORD101, SLC39A5, PDS5A, MTM1, GEMIN8, SNORD19B, SRPRA, LOC100130746, SLC25A46, MIR3916, SLC15A3, RFX7, ERCC8, MIR4737, DBP, CASP3, EIF3J, TXNL4B, SNORA33,
PPP2R5B, MSS51, ZFP1, PPP6R3, RPS3A, RPP38-DT, AGER, ALG5, PAK1IP1, SNORD88C, AP3M1, HDAC8, ASB7, GAB3, SRRD, LRRC28, NARS2, SESN3, TMEM183A, PA2G4, EBPL, AGAP5, ATP5PB, SEPTIN2, CMTR2,
DNAJC17, MSL3, FEN1, SEPTIN11, DESI2, WHAMMP3, TENT2, ASB1, LOC100506548, PAXBP1, ARHGAP11B, COQ5, AEBP2, CAPRIN1, SNORA56, GPM6B, SNORA10, PLA2G4B, ZNF823
